RAB11B (Homo sapiens): relations recorded in MSigDB transcription factor motif sets

RAB11B has its expression controlled by ATF3; E2F1; ELK1; ETS2; FOXA1; GABPA; GABPB2; PAX4; RB1; RREB1; RUNX2; SP1; SP3; STAT5A; STAT5B; TEAD1; TFDP1.